Pathway: Wnt signaling pathway
Species: Rattus norvegicus
Database: Wikipathways, Enrichment Map gene sets
Identifier: WP375

Genes (90):
- Dlg1 (discs large MAGUK scaffold protein 1)
- Cxxc4 (CXXC finger protein 4)
- Rac1 (Rac family small GTPase 1)
- Csnk1d (casein kinase 1, delta)
- Dvl2 (dishevelled segment polarity protein 2)
- Cul1 (cullin 1)
- Ctbp2 (C-terminal binding protein 2)
- Dkk1 (dickkopf WNT signaling pathway inhibitor 1)
- Prkca (protein kinase C, alpha)
- Ruvbl1 (RuvB-like AAA ATPase 1)
- Apc (APC regulator of WNT signaling pathway)
- Csnk2b (casein kinase 2 beta)
- Map3k7 (mitogen activated protein kinase kinase kinase 7)
- Btrc (beta-transducin repeat containing E3 ubiquitin protein ligase)
- Sox9 (SRY-box transcription factor 9)
- Tcf4 (transcription factor 4)
- Cdc25c (cell division cycle 25C)
- Skp1 (S-phase kinase-associated protein 1)
- Tmem97 (transmembrane protein 97)
- Ankrd6 (ankyrin repeat domain 6)
- Ctnnbip1 (catenin, beta-interacting protein 1)
- Akt1 (AKT serine/threonine kinase 1)
- Dab2 (DAB adaptor protein 2)
- Brd7 (bromodomain containing 7)
- Dlg2 (discs large MAGUK scaffold protein 2)
- Raf1 (Raf-1 proto-oncogene, serine/threonine kinase)
- Hipk2 (homeodomain interacting protein kinase 2)
- Ppp2ca (protein phosphatase 2 catalytic subunit alpha)
- Wnt7a (Wnt family member 7A)
- Fzd8 (frizzled class receptor 8)
- Nlk (nemo like kinase)
- Ror2 (receptor tyrosine kinase-like orphan receptor 2)
- Ccnd1 (cyclin D1)
- Dvl1 (dishevelled segment polarity protein 1)
- Wnt2 (Wnt family member 2)
- Ctnnb1 (catenin beta 1)
- Lef1 (lymphoid enhancer binding factor 1)
- Wnt3a (Wnt family member 3A)
- Rhoa (ras homolog family member A)
- Nr5a1 (nuclear receptor subfamily 5, group A, member 1)
- Sfrp1 (secreted frizzled-related protein 1)
- Smad4 (SMAD family member 4)
- Tbp (TATA box binding protein)
- Camk2d (calcium/calmodulin-dependent protein kinase II delta)
- Senp2 (SUMO specific peptidase 2)
- Wnt3 (Wnt family member 3)
- Mapk3 (mitogen activated protein kinase 3)
- Axin1 (axin 1)
- Map1b (microtubule-associated protein 1B)
- Camk2b (calcium/calmodulin-dependent protein kinase II beta)
- Sall1 (spalt-like transcription factor 1)
- Arrb1 (arrestin, beta 1)
- Sfrp2 (secreted frizzled-related protein 2)
- Csnk1a1 (casein kinase 1, alpha 1)
- Fzd2 (frizzled class receptor 2)
- Arrb2 (arrestin, beta 2)
- Jup (junction plakoglobin)
- Mapk9 (mitogen-activated protein kinase 9)
- Lrp5 (LDL receptor related protein 5)
- Bcl9 (BCL9, transcription coactivator)
- Cdk1 (cyclin-dependent kinase 1)
- Tfap2a (transcription factor AP-2 alpha)
- Mapk8 (mitogen-activated protein kinase 8)
- Csnk2a1 (casein kinase 2 alpha 1)
- Pax2 (paired box 2)
- Camk2g (calcium/calmodulin-dependent protein kinase II gamma)
- Dvl3 (dishevelled segment polarity protein 3)
- Magi3 (membrane associated guanylate kinase, WW and PDZ domain containing 3)
- Nkd1 (NKD inhibitor of WNT signaling pathway 1)
- Mapk8ip1 (mitogen-activated protein kinase 8 interacting protein 1)
- Gsk3b (glycogen synthase kinase 3 beta)
- Ctbp1 (C-terminal binding protein 1)
- Lrp6 (LDL receptor related protein 6)
- Camk2a (calcium/calmodulin-dependent protein kinase II alpha)
- Prkcg (protein kinase C, gamma)
- Dlg4 (discs large MAGUK scaffold protein 4)
- Mapk1 (mitogen activated protein kinase 1)
- Mark2 (microtubule affinity regulating kinase 2)
- Fzd9 (frizzled class receptor 9)
- Fzd4 (frizzled class receptor 4)
- Wnt4 (Wnt family member 4)
- Tax1bp3 (Tax1 binding protein 3)
- Vangl2 (VANGL planar cell polarity protein 2)
- Crybb2 (crystallin, beta B2)
- Axin2 (axin 2)
- Jun (Jun proto-oncogene, AP-1 transcription factor subunit)
- Wnt5a (Wnt family member 5A)
- Cdh1 (cadherin 1)
- Csnk2a2 (casein kinase 2 alpha 2)
- Prkcb (protein kinase C, beta)
